ITGB2-AS1 (ITGB2 antisense RNA 1)
Homo sapiens, LncTarD

Positively regulated targets (1):
- ITGB2 (integrin subunit beta 2): Breast cancer, cell migration(+);cell invasion(+); PMID 29941860
